Transcription factor: ZNF671 (zinc finger protein 671)
Species: Homo sapiens
Database: ChEA3 tissue library, skin
Content: genes co-expressed with the factor in samples of this tissue

Co-expressed genes (300):
XTBD1P2, NENFP1, ST13P16, CBLIF, NFE2, RPL22P18, HMGN1P20, RBM4B, MAP1B, RP1-191J18.65, CTD-2381F24.1, ENPP1, CDH12P4, YBX1P3, HUS1, SAMD15, TPM3P1, DDX47, RP11-750I4.2, RP1-199J3.5, GNAT2, CEACAMP3, LRRC27, RP11-347H15.3, RP13-254B10.1,
RP3-388M5.8, RP11-54C4.2, RP11-571E6.4, ZNF45, VRK3, MKNK2P1, CFL1P3, ALDH7A1P3, PLAC1, RP5-1042K10.12, IPMKP1, RP11-530I17.2, JTBP1, RP11-453E17.4, HMGN3P1, IFT80, MISFA, RP11-470B22.1, ZNF547, RP11-794C22.2, PSMA5, CTB-179I1.1, RP11-154P18.2, FAUP1, ACTRT3,
RP1-179P9.3, YTHDF2P1, SNRPFP2, RPL23AP7, RP11-700P18.2, AL022578.1, GOLGA5P1, RP11-95J11.1, RP11-336N8.2, RP11-553K23.2, RP11-397P13.7, POP4, TRIM80P, SEPHS1P4, SH3BGRL3, EIF4EP2, RP11-467J12.3, SOCS5P5, INHCAP, LSP1P1, RP5-1107A17.2, GS1-542M4.3, RPL23AP53, RP11-318K12.3, SUMO2P6,
RP11-224O19.5, AC092066.6, SLC35D2, CTD-2230M5.1, CTD-3057O21.1, RP11-475I24.9, TARS2, RP5-836E8.1, RGS7BP, FMC1, FAR1P1, PSENEN, AC098824.6, TAGLN2P1, MPPE1, AC009133.22, CEACAMP9, GS1-165B14.2, CYP20A1, SETP12, TRHDE, TMEM179B, RP11-79D8.2, NAA20, RPUSD4,
RP1-102E24.6, RP11-665C16.1, ANO7, VAMP1, AP000304.12, AGGF1P1, DHPS, AC108059.4, RP11-20I23.3, GDF9, CTD-2528L19.4, AC007562.1, EIF5A2P1, RP11-1166P10.7, ALDH7A1P1, DYRK4, PLAG1, ZKSCAN7, RP11-60E8.2, STPG3, RP11-20I20.1, CTD-2224J9.7, RTL8A, RP11-83M16.1, EDA2R,
AC126365.1, PLCZ1, PTCD2, MRPS14, RMDN2, SPDYE3, PINLYP, CORT, PRR25, OR7E23P, APOO, ATP5PBP1, IL12A, FRG1JP, RP1-203P18.1, AC083899.1, MRPL9, TMEM31, RP11-206L10.8, CERKL, ITGA4, PCMTD1P1, RP11-686D22.6, SENP5, FNTAP1,
BBS4, ZFP37, DEDD, AC010492.5, PSMB5, ENPP7P14, NFU1, PTPRR, CTC-471J1.10, DRICH1, TMEM208, CH17-13I23.3, SLC39A11, NDUFA6, UQCC2, ACYP1, TM6SF1, RP11-139F4.2, THRAP3, DDX11L5, GEMIN8, NSUN3, RP4-717I23.2, ACTBP12, RP1-121G13.3,
RP11-500M8.7, RP11-184I16.3, PSMA1, RP11-176H8.1, HNRNPA3P10, ZRANB3, COG4, RP11-397A15.4, BTF3P12, FAHD2A, CLDN24, AC002400.1, RP5-1041C10.3, LILRA5, AP000619.5, RP4-775C13.1, SYNJ2BP-COX16, RP11-556O9.3, SERF2, ADAM20, TRIM59, OMG, TUBAP4, UBE2L3, PTCD3,
ZNF300, RP11-295P9.2, OSTC, RP11-48B14.1, PPP1R12BP1, RP11-74E24.2, ARR3, ICAM4, OST4, BEX3, MEA1, ZNF517, RHEBP1, DOCK5, RPS11P5, TUB, TCEAL6, ARIH2OS, AC002429.5, CTD-2192J16.24, SEPHS1P6, RPL31P63, C19orf44, EMC4, AGBL2,
ELP6, RP5-1132H15.3, HAUS8, PSMB2, BMP2KL, RP1-317E23.6, MRPL32, SSR2, CTD-2267D19.4, TMEM35B, PMS2P7, FKBP9P1, ANG, TAS2R43, PCGF1, COMMD10, COLQ, MRPL27, KLRF1, HAUS6P3, C14orf119, MDH1, HSD17B7P1, TMEM234, SEPTIN7P9,
CGRRF1, STAR, PCDHGB8P, ARF4, U2AF1L4, RP11-822E23.6, ANAPC13, CDK7, HSPB2-C11orf52, MRPS28, RP11-123C21.3, AC090960.1, AK3P2, SMIM11, ZNF415P1, ZNF549, RP11-759F5.1, TEFM, COPB1, RP11-16E23.4, DCAF13P3, EXOSC7, TXLNA, AMZ2P1, UBE2Q2P6,
SDF2, NDUFAF1, COQ6, CEP70, PLPP5, NDUFA7, SMIM7, GTF2B, TRIML2, KRT18P9, MRPS24, TMSB15B, RP11-4K3__A.3, DPCD, RPS27L, PMS2P6, MTATP6P15, PIGH, ERLEC1, CYB561D2, ZSCAN5B, CTD-2315A10.1, CTB-75G16.1, MED31, CTSLP4
